# regulation of calcium ion import across plasma membrane

Organism: Bos taurus
Source: Gene Ontology annotations
Aspect: biological process
Evidence codes: IEA electronic annotation

Any process that modulates the frequency, rate or extent of calcium ion import across plasma membrane.

Genes annotated directly (2):
- FYN (FYN proto-oncogene, Src family tyrosine kinase): involved in, IEA
- KCNN4 (potassium calcium-activated channel subfamily N member 4): involved in, IEA

Further genes annotated to more specific terms (2):
MS4A1, GRM6

Identifier: GO:1905664
Parent terms: is a regulation of calcium ion import; is a regulation of calcium ion transmembrane transport
Regulates: regulates calcium ion import across plasma membrane
Child terms with annotated genes: positive regulation of calcium ion import across plasma membrane (2)
